PHF19 (PHD finger protein 19)
Homo sapiens, ChIP-Atlas target genes

Method: ChIP-seq peaks within 1 kb of the transcription start site, averaged over public experiments; at most 1,000 genes are listed

Genes ranked by mean peak score (130):
- MTRNR2L2 (MT-RNR2 like 2 (pseudogene))
- MTRNR2L8 (MT-RNR2 like 8 (pseudogene))
- CYP4F11 (cytochrome P450 family 4 subfamily F member 11)
- PRKD3 (protein kinase D3)
- H2BC11 (H2B clustered histone 11)
- H2AC11 (H2A clustered histone 11)
- RGPD2 (RANBP2 like and GRIP domain containing 2)
- RGPD1 (RANBP2 like and GRIP domain containing 1)
- FOXI3 (forkhead box I3)
- EBF1 (EBF transcription factor 1)
- C3orf70 (chromosome 3 open reading frame 70)
- TC2N (tandem C2 domains, nuclear)
- OSBPL1A (oxysterol binding protein like 1A)
- BMI1 (BMI1 proto-oncogene, polycomb ring finger)
- KANSL1L (KAT8 regulatory NSL complex subunit 1 like)
- INSM2 (INSM transcriptional repressor 2)
- ZNF596 (zinc finger protein 596)
- MECOM (MDS1 and EVI1 complex locus)
- SOX2 (SRY-box transcription factor 2)
- ATF3 (activating transcription factor 3)
- IGF2BP3 (insulin like growth factor 2 mRNA binding protein 3)
- TMSB4Y (thymosin beta 4 Y-linked)
- CDK6 (cyclin dependent kinase 6)
- FSCN2 (fascin actin-bundling protein 2, retinal)
- SLFN11 (schlafen family member 11)
- TRIM36 (tripartite motif containing 36)
- CECR2 (CECR2 histone acetyl-lysine reader)
- BMP4 (bone morphogenetic protein 4)
- RTN4RL2 (reticulon 4 receptor like 2)
- TEKT3 (tektin 3)
- IKZF3 (IKAROS family zinc finger 3)
- MYO10 (myosin X)
- RHBDL3 (rhomboid like 3)
- IL17D (interleukin 17D)
- ENTREP2 (endosomal transmembrane epsin interactor 2)
- EGLN3 (egl-9 family hypoxia inducible factor 3)
- FOXP1 (forkhead box P1)
- LHX6 (LIM homeobox 6)
- KAAG1 (kidney associated DCDC2 antisense RNA 1)
- DCDC2 (doublecortin domain containing 2)
- IL20RA (interleukin 20 receptor subunit alpha)
- HEY1 (hes related family bHLH transcription factor with YRPW motif 1)
- NELL2 (neural EGFL like 2)
- MAK (male germ cell associated kinase)
- PTPN21 (protein tyrosine phosphatase non-receptor type 21)
- APCDD1 (APC down-regulated 1)
- FST (follistatin)
- SLC40A1 (solute carrier family 40 member 1)
- HAS2 (hyaluronan synthase 2)
- CBX2 (chromobox 2)
- MARVELD2 (MARVEL domain containing 2)
- DUSP4 (dual specificity phosphatase 4)
- PDE4D (phosphodiesterase 4D)
- KLF7 (KLF transcription factor 7)
- SLC7A2 (solute carrier family 7 member 2)
- SPECC1L (sperm antigen with calponin homology and coiled-coil domains 1 like)
- SYK (spleen associated tyrosine kinase)
- PAX9 (paired box 9)
- C21orf91 (chromosome 21 open reading frame 91)
- RUNX2 (RUNX family transcription factor 2)
- FOXB1 (forkhead box B1)
- C2CD4A (C2 calcium dependent domain containing 4A)
- NREP (neuronal regeneration related protein)
- PARM1 (prostate androgen-regulated mucin-like protein 1)
- NKX1-2 (NK1 homeobox 2)
- EPOP (elongin BC and polycomb repressive complex 2 associated protein)
- CYP24A1 (cytochrome P450 family 24 subfamily A member 1)
- FLRT2 (fibronectin leucine rich transmembrane protein 2)
- EDIL3 (EGF like and discoidin domains 3)
- ATL1 (atlastin GTPase 1)
- IQUB (IQ motif and ubiquitin domain containing)
- ATP2B1 (ATPase plasma membrane Ca2+ transporting 1)
- PLAGL1 (PLAG1 like zinc finger 1)
- LDLRAD4 (low density lipoprotein receptor class A domain containing 4)
- GNAO1 (G protein subunit alpha o1)
- NTNG2 (netrin G2)
- KCTD1 (potassium channel tetramerization domain containing 1)
- NOTUM (notum, palmitoleoyl-protein carboxylesterase)
- PBX1 (PBX homeobox 1)
- BCL11A (BCL11 transcription factor A)
- MAP6 (microtubule associated protein 6)
- IGF2BP1 (insulin like growth factor 2 mRNA binding protein 1)
- STXBP5L (syntaxin binding protein 5L)
- PCBP3 (poly(rC) binding protein 3)
- RUNX1T1 (RUNX1 partner transcriptional co-repressor 1)
- NPNT (nephronectin)
- ANK3 (ankyrin 3)
- SSTR2 (somatostatin receptor 2)
- DPYD (dihydropyrimidine dehydrogenase)
- ESRRB (estrogen related receptor beta)
- MAEL (maelstrom spermatogenic transposon silencer)
- ILDR2 (immunoglobulin like domain containing receptor 2)
- GLI4 (GLI family zinc finger 4)
- NPAS3 (neuronal PAS domain protein 3)
- SOX9 (SRY-box transcription factor 9)
- MAML3 (mastermind like transcriptional coactivator 3)
- SBF2 (SET binding factor 2)
- CACNA2D1 (calcium voltage-gated channel auxiliary subunit alpha2delta 1)
- ABR (ABR activator of RhoGEF and GTPase)
- TLX2 (T cell leukemia homeobox 2)
- LZTS3 (leucine zipper tumor suppressor family member 3)
- SHOX2 (SHOX homeobox 2)
- RORA (RAR related orphan receptor A)
- DSP (desmoplakin)
- LEF1 (lymphoid enhancer binding factor 1)
- IRF8 (interferon regulatory factor 8)
- PELI2 (pellino E3 ubiquitin protein ligase family member 2)
- MBNL3 (muscleblind like splicing regulator 3)
- NTN4 (netrin 4)
- SESN3 (sestrin 3)
- PTEN (phosphatase and tensin homolog)
- KLLN (killin, p53 regulated DNA replication inhibitor)
- WDR12 (WD repeat domain 12)
- COL8A1 (collagen type VIII alpha 1 chain)
- CARF (calcium responsive transcription factor)
- HMCN1 (hemicentin 1)
- STK3 (serine/threonine kinase 3)
- RAB3C (RAB3C, member RAS oncogene family)
- ATP6V1C2 (ATPase H+ transporting V1 subunit C2)
- SLC1A3 (solute carrier family 1 member 3)
- S1PR1 (sphingosine-1-phosphate receptor 1)
- DNAJC22 (DnaJ heat shock protein family (Hsp40) member C22)
- CDH12 (cadherin 12)
- BAMBI (BMP and activin membrane bound inhibitor)
- PGCKA1 (PDCD10 and GCKIII kinases associated 1)
- TTLL11 (tubulin tyrosine ligase like 11)
- CIITA (class II major histocompatibility complex transactivator)
- MAPK4 (mitogen-activated protein kinase 4)
- GFI1 (growth factor independent 1 transcriptional repressor)
- CNR1 (cannabinoid receptor 1)
